Organism: Mus musculus
Source: Enrichr library MGI Mammalian Phenotype 2017
Set type: genes associated with a phenotype

Genes (244):
Sirt6, Adipoq, Cisd2, Nos3, Id1, Slc9a4, Pkp4, Tnfrsf11b, Ercc1, Def6, Wwox, Hook3, Ube3c, Snx10, Tnfaip1, Aldh2, Lmna, INS, Cd68, Mmp2, Brpf1, Ncoa1, Cyb5d1, Gpr152, Smad3,
Dagla, Dnm3os, Bdkrb2, Egr1, Adgrf5, Gnas, Alg13, Boc, Iapp, Kitl, Elmod1, Prmt3, Mgp, Fto, Acp2, Mcph1, Ifnb1, Rgn, Fhl2, Stag3, Mfap2, Ccn2, Pkd1, Flnb, Rnf169,
Hdac8, Nsun2, Foxo3, Slc22a8, Tshr, Bmp5, Col1a2, Rnf10, Elk4, Runx3, Irf9, Dnase1l2, Zfp36, Phex, Sms, Atxn10, Phospho1, Lrig1, Eif4g2, Fzd9, Mgat2, Tmem178, Pyy, Tram2, Efemp1,
Enam, Fgf23, Pxylp1, Rab3ip, Lifr, Jak1, Casr, Kl, Nherf1, Clec2d, GULOP, Nbr1, Apobec2, Gtf2a1, Clstn3, Cd40lg, Cnot3, Slc38a10, Bach2, Cyp17a1, Pip4k2b, Fgfr3, Bmp7, Ppard, Ercc2,
Fam20c, Col2a1, Lpar1, Cdo1, Nell1, Usp1, Aspa, Slc20a2, Ibsp, Mmp14, Chad, Entpd6, Tnfsf11, Scube3, Slc40a1, Adgrd1, Ighm, Bbs5, Cyp19a1, Kdm1a, Pex2, Ptpn6, Nlrp3, Inpp5d, Trp53,
Pax8, Dkk2, Col1a1, Zdhhc13, Galc, Slc3a1, Pja2, Arl4d, Nhlh2, Serinc3, Aldh3b1, Inpp4b, Cyp27b1, Ebf2, Cast, Sema3f, Nab2, Aldob, Sh3bp2, Degs1, Parvb, Sh3pxd2b, Chd2, Slc30a5, P3h1,
Abcb4, Mdk, Igf2, Gja1, Dll1, C2ORF80, Alpl, Slc12a1, Crh, Fshr, Ewsr1, Ttc28, Klf10, Notch2, Casp3, Rassf2, Itga8, Ifnar1, Plod1, Cldn18, Farsa, Eya3, Lrp5, Prkar1a, Col14a1,
Zmpste24, Smn1, Enpp1, Irs1, Dnase2b, Esr1, Il6, Gnptab, Pthlh, Pbx3, Tcf7, Ostm1, Pls3, Hells, Creb3l1, Prdm5, Smpd3, Clvs1, Rps6ka3, Atp6v0a4, Lepr, Bbx, Fbn1, Dhx40, Gprc6a,
Fosl2, Lamc2, Ncald, Mapkbp1, C1ORF112, Ghrhr, Sparc, Prss50, Lrp6, Zbtb45, Htr3b, Myh1, Ppib, Postn, Umod, Fblim1, Acsl5, Slc39a14, Nr1h4, Grm1, Clpp, Hnf1a, Thra, Sh3gl2, Msx2,
Tppp, Trps1, Fgf2, Kiss1r, Arhgef4, Itgb2, Ube2j1, Lin28a, Itch, Gna11, Atf4, Rab24, Cd40, Aktip, Slc29a1, Cul7, Twsg1, Prlr, Aqp3

Set: MP:0000063 decreased bone mineral density
